Relations of Homo sapiens NSUN4 in MSigDB transcription factor motif sets, through Pathway Commons

NSUN4 has its expression controlled by CBFA2T2; CBFA2T3; RUNX1; SP1.